Hereditary retinal dystrophy
Homo sapiens, DisGeNET, curated associations

UMLS: C0154860
Class: Disease or Syndrome

Associated genes (7):
- MYO7A (myosin VIIA): score 0.50; CLINGEN; 9 papers
- USH1C (USH1 protein network component harmonin): score 0.50; CLINGEN; 4 papers
- ARL2BP (ARF like GTPase 2 binding protein): score 0.50; CLINGEN; 2 papers
- WHRN (whirlin): score 0.50; CLINGEN; 9 papers
- CDH23 (cadherin related 23): score 0.50; CLINGEN; 6 papers
- PCDH15 (protocadherin related 15): score 0.50; CLINGEN; 7 papers
- USH1G (USH1 protein network component sans): score 0.50; CLINGEN; 9 papers
